Organism: Homo sapiens
Source: Harmonizome dataset GO Molecular Function Annotations 2025
Set type: molecular function
Association: gene-molecular function associations from curated gene annotations
Measurement: association by literature curation

Genes (49):
GABRG1 CHRNB1 GRIN2C CHRNG GABRR3 GABRR2 GRIN3B GPRIN1 GRIN2A GRID2 CHRNE GRIA3 HTR3E GABRA2 GABRG3 CHRNA1 GRID1 CHRND GABRG2 GRIA2 GLRA3 GRIK1 GLRA2 GABRA1 GRIN3A
CHRNA10 GABRA6 GABRP GABRE GABRB3 HTR3B HTR3C HTR3D GRIN2B GABRA5 GRIK3 GABRA3 GABRA4 GRIA1 GABRB2 GRIK4 GABRQ GRIN2D GABRB1 GRIA4 GRIK5 HTR3A CHRNA9 GABRR1

Gene list: transmitter-gated monoatomic ion channel activity
Link: http://amigo.geneontology.org/amigo/term/GO:0022824
